# negative regulation of establishment of protein-containing complex localization to telomere (GO:1904914)

Organism: Homo sapiens
Source: miEAA, GO Annotations indirect mature

microRNAs (52):
- hsa-let-7e-5p
- hsa-miR-1273h-5p
- hsa-miR-1285-3p
- hsa-miR-149-3p
- hsa-miR-155-5p
- hsa-miR-1827
- hsa-miR-1910-3p
- hsa-miR-196a-3p
- hsa-miR-2467-3p
- hsa-miR-30b-3p
- hsa-miR-3120-5p
- hsa-miR-3160-3p
- hsa-miR-3187-5p
- hsa-miR-3192-5p
- hsa-miR-346
- hsa-miR-3612
- hsa-miR-3664-5p
- hsa-miR-3689a-3p
- hsa-miR-3689b-3p
- hsa-miR-3689c
- hsa-miR-377-5p
- hsa-miR-4257
- hsa-miR-4487
- hsa-miR-455-3p
- hsa-miR-4728-5p
- hsa-miR-490-3p
- hsa-miR-508-5p
- hsa-miR-5189-5p
- hsa-miR-558
- hsa-miR-6086
- hsa-miR-612
- hsa-miR-6128
- hsa-miR-6499-3p
- hsa-miR-650
- hsa-miR-6506-3p
- hsa-miR-6511a-5p
- hsa-miR-6512-3p
- hsa-miR-6516-5p
- hsa-miR-661
- hsa-miR-6720-5p
- hsa-miR-6779-5p
- hsa-miR-6780a-5p
- hsa-miR-6785-5p
- hsa-miR-6799-5p
- hsa-miR-6849-3p
- hsa-miR-6860
- hsa-miR-6883-5p
- hsa-miR-6888-3p
- hsa-miR-7106-5p
- hsa-miR-766-3p
- hsa-miR-7851-3p
- hsa-miR-939-3p
